Organism: Caenorhabditis elegans
Source: WormEnrichr library Anatomic Associations WormBase 2018
Set type: genes associated with an anatomical structure

Genes (18):
cdh-3, pnc-1, lin-3, lin-48, egl-20, mom-2, lin-17, lin-29, dpy-23, sem-4, hst-3.1, mpk-1, peb-1, bus-1, egl-5, mab-9, sox-2, daf-6

Gene list: F cell(WBbt:0004799)
